Compounds and their targets, Probes & Drugs
Organism: Homo sapiens
Each line gives the genes, then the name.

GSK3B (biochemical pActivity 5.1); CYP1A2 (biochemical pActivity 5.92) -> PD186975
GSK3B (biochemical pActivity 5.14) -> PD183350
GSK3B (biochemical pActivity 5.18); GSK3A (biochemical pActivity 6.26) -> ML320 Analog
GSK3B (biochemical pActivity 5.27) -> PD179307
GSK3B (biochemical pActivity 5.3) -> PD186972
GSK3B (biochemical pActivity 5.3); GSK3A (biochemical pActivity 6.43) -> ML320 Analog
GSK3B (biochemical pActivity 5.32) -> PD179304
GSK3B (biochemical pActivity 5.35) -> I2906
GSK3B (biochemical pActivity 5.38) -> N-(6-benzyl-1H-indazol-3-yl)butyramide
GSK3B (biochemical pActivity 5.4) -> GW794607X
GSK3B (biochemical pActivity 5.5); GSK3A (biochemical pActivity 5.49) -> PD218233
GSK3B (biochemical pActivity 5.51) -> PD007527
GSK3B (biochemical pActivity 5.52); GSK3A (biochemical pActivity 6.26) -> BRD-K48477130
GSK3B (biochemical pActivity 5.52); GSK3A (biochemical pActivity 6.26) -> WAY-381785
GSK3B (biochemical pActivity 5.54; cellular pActivity 5.55) -> GSK3-IN-3
GSK3B (biochemical pActivity 5.55) -> RO3301277-000
GSK3B (biochemical pActivity 5.6) -> PD136234
GSK3B (biochemical pActivity 5.6); PTPN1 (covalent; biochemical pActivity 4.85) -> PD136237
GSK3B (biochemical pActivity 5.61) -> PD178185
GSK3B (biochemical pActivity 5.7) -> RO3301011-000
GSK3B (biochemical pActivity 5.7); CTSB (covalent); PTPN1 (covalent) -> PD136238
GSK3B (biochemical pActivity 5.8); GSK3A (biochemical pActivity 5.8); PB2 (inhibitor; biochemical pActivity 7.27; cellular pActivity 8.81; drug target) -> Pimodivir
GSK3B (biochemical pActivity 5.85) -> PD218166
GSK3B (biochemical pActivity 5.85); CSNK2A1 (cellular pActivity 7.96) -> CHEMBL2062577
GSK3B (biochemical pActivity 5.87) -> PD186966
GSK3B (biochemical pActivity 5.89) -> RO3300953-000
GSK3B (biochemical pActivity 5.89); GSK3A (biochemical pActivity 5.52); CSNK1D (biochemical pActivity 4.76) -> GSK3a-IN-38
GSK3B (biochemical pActivity 5.91) -> PD186995
GSK3B (biochemical pActivity 6.0) -> SB-735465
GSK3B (biochemical pActivity 6.0); BACE1 (biochemical pActivity 4.58); DRD1 (cellular pActivity 5.85) -> NOTOPTEROL
GSK3B (biochemical pActivity 6.0); MAPK10 (inhibitor; biochemical pActivity 6.14); MAPK14 (inhibitor; biochemical pActivity 5.89) -> GW829058X
GSK3B (biochemical pActivity 6.01) -> PD186973
GSK3B (biochemical pActivity 6.01) -> N,5-Diphenyl-1,3,4-oxadiazol-2-amine
GSK3B (biochemical pActivity 6.03); CYP1A2 (biochemical pActivity 5.72) -> PD186977
GSK3B (biochemical pActivity 6.15) -> N-(6-phenyl-1H-indazol-3-yl)butyramide
GSK3B (biochemical pActivity 6.18) -> PD186976
GSK3B (biochemical pActivity 6.24) -> PD004768
GSK3B (biochemical pActivity 6.26); GSK3A (biochemical pActivity 6.26); CSNK1D (biochemical pActivity 4.67) -> PD028418
GSK3B (biochemical pActivity 6.26); GSK3A (biochemical pActivity 6.26); CSNK1D (biochemical pActivity 5.52) -> GSK3-IN-4
GSK3B (biochemical pActivity 6.28); GSK3A (biochemical pActivity 6.28) -> SB-317658
